# ribonucleotide metabolic process (GO:0009259)

Organism: Mus musculus
Source: miEAA, GO Annotations indirect mature

microRNAs (3):
mmu-miR-1943-5p, mmu-miR-1952, mmu-miR-345-5p
